KYSE-270
Homo sapiens, Enrichr library DepMap WG CRISPR Screens Sanger CellLines 2019

Set type: genes whose CRISPR knockout reduces the fitness of a cancer cell line
Resource: https://depmap.org/

Genes (159):
VMA22, CTBP2, GART, ANLN, SYVN1, RGPD1, BRD7, MTHFD1, VCX2, DEFB129, IFNL2, KYNU, AMD1, H2BC18, WBP1, PRAC1, PAIP1, CST4, INTS12, SREK1IP1, XRCC3, ZMAT5, KRTAP9-2, DNAJB6, TLK1,
TRPM7, CHKA, OLA1, MRPL48, ZNF486, H3C15, RPS19BP1, EEF1G, AMY1B, MRPL24, COA5, PRKACB, ADHFE1, SMS, CIAO2A, JMJD6, PRR30, TIMM23, HSCB, IDH3A, NAE1, RDM1, UQCR11, A1CF, MRPL45,
FCER1A, PGK1, HIKESHI, PSMC5, RAP1B, EMC7, C16orf90, CDK2, HMGB1, WDR74, FEN1, GYPE, SUGT1, ANTXRL, DHODH, ZRSR2, FAIM, RAB7A, EPC1, TYMS, USP17L13, LEO1, TNPO1, OBI1, IQCB1,
CEND1, DDX42, TMSB15A, ORC5, COX20, PA2G4, UQCRH, NAMPT, ERLN, TOMM20, IFNA5, ENAH, SNX6, MRPL10, AK3, QRSL1, BTBD7, GBP5, NELFE, KIF20A, DTWD1, GAPDH, H2BC12, CLEC18C, BOLA3,
EIF4H, SDHD, B3GNT5, DSTN, GSTA5, DEFB4A, ADH5, KRTAP12-4, COX7C, DAP, MCPH1, PFDN1, SKP2, DCTN4, APOBEC4, EP400, PRCC, IPPK, LCN1, SCGB1C1, STX5, C3orf38, LIN28B, LYZL2, HEPN1,
TPRKB, ANGPTL5, ARHGEF33, CFAP20, BNIP3, ZNF823, SLC25A38, SURF6, ANKRD36, SHLD2, CPAMD8, COX19, ATF4, CHMP5, CSF1, TM9SF2, GSK3B, MT1B, FIS1, RFK, VEZF1, DHPS, OGDH, RNASEH2A, VCF2,
CNTNAP3B, UGP2, UBA3, ADAR, MIX23, LIG1, KRTAP5-7, CACYBP, RAB18
